Organism: Xenopus laevis
Source: Gene Ontology annotations
Aspect: molecular function
Evidence codes: IEA electronic annotation

Genes annotated directly (2):
- cyb5r3.L (cytochrome b5 reductase 3 L homeolog): enables, IEA
- cyb5r3.S (cytochrome b5 reductase 3 S homeolog): enables, IEA

Further genes annotated to more specific terms (3):
- cyb5r4.S (cytochrome b5 reductase 4 S homeolog)
- cyb5r2.L (cytochrome b5 reductase 2 L homeolog)
- cyb5r2.S (cytochrome b5 reductase 2 S homeolog)

GO term: cytochrome-b5 reductase activity, acting on NAD(P)H
Catalysis of the reaction: 2 Fe(III)-[cytochrome b5] + NAD(P)H = 2 Fe(II)-[cytochrome b5] + NAD(P)+ + H+.
Identifier: GO:0004128
Parent terms: is a oxidoreductase activity, acting on NAD(P)H, heme protein as acceptor
Child terms with annotated genes: cytochrome-b5 reductase activity, acting on NADH (5)
